microRNA set: CDHR2
Species: Homo sapiens
Database: miEAA, miRTarBase mature

microRNAs (1):
- hsa-miR-335-5p
